Organism: Caenorhabditis elegans
Source: Alliance of Genome Resources disease annotations
Evidence codes: IEA electronic annotation

Associated genes (1):
- mpz-1 (PDZ domain-containing protein): implicated via orthology, IEA based on MPDZ (Hsa)

Disease: congenital hydrocephalus 2
A congenital hydrocephalus that has material basis in homozygous mutation in the MPDZ gene on chromosome 9p23.
Identifier: DOID:0070683
Synonyms: Congenital Hydrocephalus 2, with or without Brain or Eye Anomalies; HYC2; HYDROCEPHALUS, CONGENITAL, 2, WITH OR WITHOUT BRAIN OR EYE ANOMALIES; MPDZ-RELATED CONDITION; Nonsyndromic Hydrocephalus, Autosomal Recessive 2
Parent terms: is a autosomal recessive disease; is a congenital hydrocephalus
